H2A histones (H2A)
Homo sapiens, HGNC gene groups

Histone H2A is one of the five main histone proteins involved in the structure of chromatin in eukaryotic cells. References: PMID:36180920.

Identifier: HGNC group 1936
Parent terms: subgroup of Histones

Members (36):
H2AL1Q, H2AC17, H2AC8, H2AC11, H2AC3P, MACROH2A2, H2AC5P, H2AC21, H2AP, H2AC10P, H2AB2, H2AL3, H2AC2P, H2AC18, H2AC25, H2AC14, H2AQ1P, H2AC13, H2AC20, H2AC19, H2AC7, H2AL1MP, H2AC6, MACROH2A1, H2AC9P,
H2AZ1, H2AJ, H2AC15, H2AB1, H2AC16, H2AC12, H2AB3, H2AX, H2AZ2, H2AC4, H2AC1
